PAXILLINE
Homo sapiens, Probes & Drugs

Targets (11):
- ATP2A1 (ATPase sarcoplasmic/endoplasmic reticulum Ca2+ transporting 1): biochemical pActivity 5.3
- ATP2A2 (ATPase sarcoplasmic/endoplasmic reticulum Ca2+ transporting 2): biochemical pActivity 5.3
- ATP2A3 (ATPase sarcoplasmic/endoplasmic reticulum Ca2+ transporting 3): biochemical pActivity 5.3
- HTT (huntingtin): biochemical pActivity 4.5
- KMT2A (lysine methyltransferase 2A): biochemical pActivity 4.6
- MAPT (microtubule associated protein tau): biochemical pActivity 4.75
- MEN1 (menin 1): biochemical pActivity 4.6
- MEX-5: biochemical pActivity 4.91
- NPSR1 (neuropeptide S receptor 1): biochemical pActivity 5.0
- POS-1: biochemical pActivity 4.78
- TIMM10 (translocase of inner mitochondrial membrane 10): biochemical pActivity 4.47
